Organism: Mus musculus
Source: Mouse Genome Informatics, Mammalian Phenotype annotations of single-gene genotypes

Genes whose perturbation gives this phenotype (27):
- hpmd: hpmd/hpmd PMID:11818962
- Hand2 (heart and neural crest derivatives expressed 2): Hand2<tm2Eno>/Hand2<tm2Eno> PMID:19211672
- Nubp2 (nucleotide binding protein 2): Nubp2<dor>/Nubp2<dor> PMID:31733190
- Ccm2 (cerebral cavernous malformation 2): Ccm2<tm1.1Kwhi>/Ccm2<tm1.1Kwhi> PMID:19151728
- Hhex (hematopoietically expressed homeobox): Hhex<tm1Rbe>/Hhex<tm1Rbe> PMID:10804184
- Dkk1 (dickkopf WNT signaling pathway inhibitor 1): Dkk1<tm1Lmgd>/Dkk1<tm1Lmgd> PMID:17127040
- Dlx6 (distal-less homeobox 6): Dlx5/Dlx6<tm1Levi>/Dlx5/Dlx6<tm1Levi> PMID:12112878
- Aldh1a2 (aldehyde dehydrogenase family 1, subfamily A2): Aldh1a2<grim>/Aldh1a2<grim> PMID:22319578
- Satb2 (special AT-rich sequence binding protein 2): Satb2<tm1Rug>/Satb2<tm1Rug> PMID:16751105
- Gata3 (GATA binding protein 3): Gata3<tm1Gsv>/Gata3<tm1Gsv> PMID:18955134; Gata3<tm1Gsv>/Gata3<tm1Gsv> PMID:34383890
- Edn1 (endothelin 1): Edn1<tm1Utj>/Edn1<tm1Utj> PMID:8152482
- Fbxl19 (F-box and leucine-rich repeat protein 19): Fbxl19<tm1.2Hko>/Fbxl19<tm1.2Hko> PMID:29809150
- Smo (smoothened, frizzled class receptor): Smo<tm1.1Pab>/Smo<tm1.1Pab> PMID:12372301
- Ncstn (nicastrin): Ncstn<tm1Rroz>/Ncstn<tm1Rroz> PMID:16626651
- Otx2 (orthodenticle homeobox 2): Otx2<tm4(otd)Asim>/Otx2<tm4(otd)Asim> PMID:11731460; Otx2<tm1(OTX1)Asim>/Otx2<tm1(OTX1)Asim> PMID:9811592; Otx2<tm1Pas>/Otx2<tm2Asim> PMID:11532921
- Pdpk1 (3-phosphoinositide dependent protein kinase 1): Pdpk1<tm1Ejm>/Pdpk1<tm1Ejm> PMID:15116068
- Fgf16 (fibroblast growth factor 16): Fgf16<tm1Paca>/Y PMID:18565327
- Rasa1 (RAS p21 protein activator 1): Rasa1<tm1Paw>/Rasa1<tm1Paw> PMID:7477259
- Ranbp1 (RAN binding protein 1): Ranbp1<Gt(S17-6E1)1.1Sor>/Ranbp1<Gt(S17-6E1)1.1Sor> PMID:25452572
- Ttn (titin): Ttn<shru>/Ttn<shru> PMID:15136139
- Kcnh2 (potassium voltage-gated channel, subfamily H (eag-related), member 2): Kcnh2<tm1.1Hjd>/Kcnh2<tm1.1Hjd> PMID:18948620
- Med12 (mediator complex subunit 12): Med12<tm1Hsch>/Y PMID:20630950
- Itgb1 (integrin beta 1 (fibronectin receptor beta)): Itgb1<tm2Son>/Itgb1<tm2Son> PMID:9553049
- Ednra (endothelin receptor type A): Ednra<tm1Ywa>/Ednra<tm1Ywa> PMID:9449664
- Disp1 (dispatched RND transporter family member 1): Disp1<tm1Pab>/Disp1<tm1Pab> PMID:12372301
- Dlx5 (distal-less homeobox 5): Dlx5/Dlx6<tm1Levi>/Dlx5/Dlx6<tm1Levi> PMID:12112878
- Mthfd1l (methylenetetrahydrofolate dehydrogenase (NADP+ dependent) 1-like): Mthfd1l<tm1b(EUCOMM)Wtsi>/Mthfd1l<tm1b(EUCOMM)Wtsi> PMID:23267094

Further genes annotated to more specific terms (21):
Adam10 Akap13 Aph1a Efnb2 Folr1 Foxo1 Gli3 Gng5 Kat7 Mapk7 Mycn Nrp1 Pax9 Pcsk6 Pgap1 Rere Slc8a1 Stk11 Tcof1 Twsg1 Zeb2

Phenotype: abnormal first pharyngeal arch morphology
any structural anomaly of the first arch which contributes to development of mastication muscles, maxilla, mandible, incus, malleus, Meckel's cartilage, trigeminal nerve, and maxillary artery
Identifier: MP:0006337
Synonyms: abnormal first branchial arch morphology; abnormal mandibular arch morphology
Parent terms: is a abnormal pharyngeal arch morphology
Child terms with annotated genes: small first pharyngeal arch (14); absent first pharyngeal arch (3); enlarged first pharyngeal arch (2); fused first pharyngeal arch (6); abnormal first pharyngeal arch artery morphology (6)
